Organism: Rattus norvegicus
Source: Rat Genome Database disease ontology annotations
Evidence codes: IEP expression pattern; IMP mutant phenotype; ISO sequence orthology

Genes annotated directly (18):
- Fgfr1 (Fibroblast growth factor receptor 1): ISO PMID:22833219
- Mapk3 (mitogen activated protein kinase 3): IEP PMID:29364174
- Flt1 (Fms related receptor tyrosine kinase 1): ISO PMID:23041435
- Bmp4 (bone morphogenetic protein 4): ISO PMID:19404941
- Serpinf1 (serpin family F member 1): severity, ISO PMID:28122611
- Lrpap1 (LDL receptor related protein associated protein 1): IEP PMID:24754147
- Trpv1 (transient receptor potential cation channel, subfamily V, member 1): treatment, IMP PMID:15837818
- Ulk1 (unc-51 like autophagy activating kinase 1): treatment, IEP PMID:23589102
- Ncam1 (neural cell adhesion molecule 1): IEP PMID:31742919
- Casp6 (caspase 6): treatment, IEP PMID:29621761
- Casp8 (caspase 8): treatment, IEP PMID:29621761
- Col1a1 (collagen type I alpha 1 chain): treatment, IEP PMID:25128628
- Ddr2 (discoidin domain receptor tyrosine kinase 2): treatment, IEP PMID:25975052
- Casp7 (caspase 7): treatment, IEP PMID:29621761
- Map1lc3a (microtubule-associated protein 1 light chain 3 alpha): treatment, IEP PMID:23589102
- Becn1 (beclin 1): treatment, IEP PMID:23589102
- Casp3 (caspase 3): treatment, IEP PMID:29621761
- Hspa1a (heat shock protein family A (Hsp70) member 1A): treatment, IMP PMID:16394269

Disease: Osteoarthritis, Experimental
Osteoarthritis that is induced in experimental animals by creating instability in joints through surgery or chemical treatment. It represents a progressive, degenerative joint disease resulting from biochemical changes and biomechanical stresses affecting articular cartilage.
Identifier: DOID:9004332
Parent terms: is a osteoarthritis; is a Animal Disease Models
